microRNA set: CTSD
Species: Homo sapiens
Database: miEAA, NPInter mature

microRNAs (29):
- hsa-miR-103a-2-5p
- hsa-miR-107
- hsa-miR-1207-3p
- hsa-miR-125b-2-3p
- hsa-miR-1321
- hsa-miR-140-3p
- hsa-miR-149-3p
- hsa-miR-16-1-3p
- hsa-miR-185-3p
- hsa-miR-1912-3p
- hsa-miR-1915-3p
- hsa-miR-193a-3p
- hsa-miR-194-3p
- hsa-miR-1972
- hsa-miR-24-2-5p
- hsa-miR-3175
- hsa-miR-339-5p
- hsa-miR-4267
- hsa-miR-4283
- hsa-miR-4306
- hsa-miR-483-3p
- hsa-miR-484
- hsa-miR-497-3p
- hsa-miR-503-3p
- hsa-miR-518c-3p
- hsa-miR-589-3p
- hsa-miR-665
- hsa-miR-92a-2-5p
- hsa-miR-940
